negative regulation of T-helper 1 cell differentiation
Canis lupus familiaris, Gene Ontology annotations

Any process that stops, prevents, or reduces the frequency, rate or extent of T-helper 1 cell differentiation.

Identifier: GO:0045626
Synonyms: down regulation of T-helper 1 cell differentiation; down-regulation of T-helper 1 cell differentiation; downregulation of T-helper 1 cell differentiation
Parent terms: is a negative regulation of immune effector process; is a negative regulation of T-helper 1 type immune response; is a negative regulation of T-helper cell differentiation; is a regulation of T-helper 1 cell differentiation
Regulates: negatively regulates T-helper 1 cell differentiation
Aspect: biological process
Evidence codes: IEA electronic annotation

Genes annotated directly (1):
- ASCL2 (achaete-scute family bHLH transcription factor 2): involved in, IEA
